FBXO40 (Homo sapiens): relations recorded in curated interaction databases

FBXO40 interacts with ACTA2 (BioGRID) [PMID 33961781]; ACTB (BioGRID) [PMID 33961781]; ACTBL2 (IntAct/BioGRID) [PMID 28514442, 33961781]; ACTC1 (BioGRID) [PMID 33961781]; CUL1 (IntAct/BioGRID) [PMID 28514442, 33961781]; DYNLL1 (BioGRID) [PMID 33961781]; DYNLL2 (BioGRID) [PMID 33961781]; FLII (BioGRID) [PMID 33961781]; GSN (IntAct/BioGRID) [PMID 28514442, 33961781]; HSP90AA1 (BioGRID) [PMID 22939624]; HSP90AB1 (IntAct) [PMID 22939624]; MYO1D (IntAct/BioGRID) [PMID 28514442, 33961781]; SKP1 (IntAct/BioGRID) [PMID 28514442, 33961781].
FBXO40 is in a complex with CUL1 (IntAct) [PMID 14681455, 15520277, 32101031, 34445249, 35886949]; RBX1 (IntAct) [PMID 14681455, 15520277, 32101031, 34445249, 35886949]; SKP1 (IntAct) [PMID 14681455, 15520277, 32101031, 34445249, 35886949].